GO term: microtubule
Species: Dictyostelium discoideum
Database: Gene Ontology annotations
Description: Any of the long, generally straight, hollow tubes of internal diameter 12-15 nm and external diameter 24 nm found in a wide variety of eukaryotic cells; each consists (usually) of 13 protofilaments of polymeric tubulin, staggered in such a manner that the tubulin monomers are arranged in a helical pattern on the microtubular surface, and with the alpha/beta axes of the tubulin subunits parallel to the long axis of the tubule; exist in equilibrium with pool of tubulin monomers and can be rapidly assembled or disassembled in response to physiological stimuli; concerned with force generation, e.g. in the spindle.
Identifier: GO:0005874
Synonyms: microtubuli; microtubulus
Parent terms: is a polymeric cytoskeletal fiber; part of microtubule cytoskeleton
Child terms with annotated genes: spindle microtubule (11); cytoplasmic microtubule (4); microtubule end (6)
Aspect: cellular component
Evidence codes: IBA biological aspect of ancestor; IDA direct assay; IEA electronic annotation

Genes annotated directly (15):
- eb1 (microtubule-associated protein EB1): part of, IDA PMID:12134070
- DDB_G0275861 (hypothetical protein): located in, IDA (exists during cellular response to oxidative stress) PMID:36598819
- tubC (gamma tubulin): located in, IEA
- DDB_G0277799 (hypothetical protein): located in, IEA
- dlcC (cytoplasmic dynein light chain): located in, IEA
- DDB_G0277115 (doublecortin domain-containing protein): is active in, IBA | located in, IDA PMID:21034843
- psaA (puromycin-sensitive aminopeptidase-like protein): located in, IDA PMID:22038042
- mtaA (XMAP215 family protein): located in, IDA PMID:12134070
- dicA (cytoplasmic dynein intermediate chain): colocalizes with, IDA PMID:11896193
- DDB_G0281889 (hypothetical protein): is active in, IBA | located in, IEA
- tubA (alpha tubulin): is active in, IBA | located in, IDA PMID:15527790; IDA PMID:6352709; IEA
- atg9 (autophagy protein 9): located in, IDA PMID:20070309
- tubB (beta tubulin): is active in, IBA | located in, IDA PMID:6352709; IEA
- dhcA (cytoplasmic dynein heavy chain): is active in, IDA PMID:15366936
- DDB_G0287165 (AAA ATPase domain-containing protein): located in, IDA PMID:35298348; IEA

Genes annotated directly: is active in, IBA (15):
dlpA, dlpB, dlpC, dymA, dymB, kif1, kif11, kif12, kif2, kif3, kif4, kif6, kif7, kif8, kif9

Further genes annotated to more specific terms (13):
aurK, corA, DDB_G0270150, DDB_G0276805, DDB_G0278793, DDB_G0278903, DDB_G0286713, kif10, kif13, myoC, tacc1, tbcB, tsuA
